microRNA set: RNA polymerase II cis-regulatory region sequence-specific DNA binding (GO:0000978) (part 2 of 2)
Species: Homo sapiens
Database: miEAA, GO Annotations indirect mature

microRNAs, continued:
hsa-miR-4728-5p hsa-miR-4729 hsa-miR-4730 hsa-miR-4731-3p hsa-miR-4731-5p hsa-miR-4732-3p hsa-miR-4732-5p hsa-miR-4733-3p hsa-miR-4733-5p hsa-miR-4734 hsa-miR-4735-3p hsa-miR-4735-5p hsa-miR-4736 hsa-miR-4737 hsa-miR-4738-3p hsa-miR-4738-5p hsa-miR-4739 hsa-miR-4740-3p hsa-miR-4740-5p hsa-miR-4741 hsa-miR-4742-3p hsa-miR-4742-5p hsa-miR-4743-3p hsa-miR-4743-5p hsa-miR-4744
hsa-miR-4745-3p hsa-miR-4745-5p hsa-miR-4746-3p hsa-miR-4746-5p hsa-miR-4747-3p hsa-miR-4747-5p hsa-miR-4748 hsa-miR-4749-3p hsa-miR-4749-5p hsa-miR-4750-3p hsa-miR-4751 hsa-miR-4752 hsa-miR-4753-3p hsa-miR-4753-5p hsa-miR-4755-3p hsa-miR-4755-5p hsa-miR-4756-3p hsa-miR-4756-5p hsa-miR-4757-5p hsa-miR-4758-3p hsa-miR-4758-5p hsa-miR-4759 hsa-miR-4760-3p hsa-miR-4760-5p hsa-miR-4761-3p
hsa-miR-4761-5p hsa-miR-4762-3p hsa-miR-4762-5p hsa-miR-4763-3p hsa-miR-4763-5p hsa-miR-4764-3p hsa-miR-4764-5p hsa-miR-4765 hsa-miR-4766-3p hsa-miR-4766-5p hsa-miR-4767 hsa-miR-4768-3p hsa-miR-4768-5p hsa-miR-4769-3p hsa-miR-4769-5p hsa-miR-4770 hsa-miR-4771 hsa-miR-4772-3p hsa-miR-4772-5p hsa-miR-4773 hsa-miR-4774-3p hsa-miR-4774-5p hsa-miR-4775 hsa-miR-4776-3p hsa-miR-4776-5p
hsa-miR-4777-3p hsa-miR-4777-5p hsa-miR-4778-3p hsa-miR-4778-5p hsa-miR-4779 hsa-miR-4780 hsa-miR-4781-3p hsa-miR-4781-5p hsa-miR-4782-3p hsa-miR-4782-5p hsa-miR-4783-3p hsa-miR-4783-5p hsa-miR-4784 hsa-miR-4785 hsa-miR-4786-3p hsa-miR-4786-5p hsa-miR-4787-3p hsa-miR-4787-5p hsa-miR-4788 hsa-miR-4789-3p hsa-miR-4789-5p hsa-miR-4790-3p hsa-miR-4790-5p hsa-miR-4791 hsa-miR-4793-3p
hsa-miR-4793-5p hsa-miR-4794 hsa-miR-4795-3p hsa-miR-4795-5p hsa-miR-4796-3p hsa-miR-4796-5p hsa-miR-4797-3p hsa-miR-4797-5p hsa-miR-4798-3p hsa-miR-4798-5p hsa-miR-4799-3p hsa-miR-4799-5p hsa-miR-4800-3p hsa-miR-4800-5p hsa-miR-4801 hsa-miR-4802-3p hsa-miR-4802-5p hsa-miR-4803 hsa-miR-4804-3p hsa-miR-4804-5p hsa-miR-483-3p hsa-miR-483-5p hsa-miR-484 hsa-miR-485-3p hsa-miR-485-5p
hsa-miR-486-3p hsa-miR-486-5p hsa-miR-487a-3p hsa-miR-487a-5p hsa-miR-487b-3p hsa-miR-487b-5p hsa-miR-488-3p hsa-miR-488-5p hsa-miR-489-3p hsa-miR-490-3p hsa-miR-490-5p hsa-miR-491-3p hsa-miR-491-5p hsa-miR-492 hsa-miR-493-3p hsa-miR-493-5p hsa-miR-494-3p hsa-miR-494-5p hsa-miR-495-3p hsa-miR-495-5p hsa-miR-496 hsa-miR-497-3p hsa-miR-497-5p hsa-miR-498-5p hsa-miR-4999-3p
hsa-miR-4999-5p hsa-miR-499a-3p hsa-miR-499a-5p hsa-miR-499b-3p hsa-miR-499b-5p hsa-miR-5000-3p hsa-miR-5000-5p hsa-miR-5001-3p hsa-miR-5001-5p hsa-miR-5002-3p hsa-miR-5002-5p hsa-miR-5003-3p hsa-miR-5003-5p hsa-miR-5004-3p hsa-miR-5004-5p hsa-miR-5006-3p hsa-miR-5006-5p hsa-miR-5007-3p hsa-miR-5007-5p hsa-miR-5008-3p hsa-miR-5008-5p hsa-miR-5009-3p hsa-miR-5009-5p hsa-miR-500a-3p hsa-miR-500a-5p
hsa-miR-500b-3p hsa-miR-500b-5p hsa-miR-501-3p hsa-miR-501-5p hsa-miR-5010-3p hsa-miR-5010-5p hsa-miR-5011-3p hsa-miR-5011-5p hsa-miR-502-3p hsa-miR-502-5p hsa-miR-503-3p hsa-miR-503-5p hsa-miR-504-3p hsa-miR-504-5p hsa-miR-5047 hsa-miR-505-3p hsa-miR-505-5p hsa-miR-506-3p hsa-miR-506-5p hsa-miR-507 hsa-miR-508-3p hsa-miR-508-5p hsa-miR-5087 hsa-miR-5088-3p hsa-miR-5088-5p
hsa-miR-5089-3p hsa-miR-5089-5p hsa-miR-509-3-5p hsa-miR-509-3p hsa-miR-509-5p hsa-miR-5090 hsa-miR-5092 hsa-miR-5093 hsa-miR-5094 hsa-miR-510-3p hsa-miR-510-5p hsa-miR-5100 hsa-miR-511-3p hsa-miR-511-5p hsa-miR-512-3p hsa-miR-512-5p hsa-miR-513a-3p hsa-miR-513a-5p hsa-miR-513b-3p hsa-miR-513b-5p hsa-miR-513c-3p hsa-miR-513c-5p hsa-miR-514a-3p hsa-miR-514a-5p hsa-miR-514b-3p
hsa-miR-514b-5p hsa-miR-515-3p hsa-miR-515-5p hsa-miR-516a-3p hsa-miR-516a-5p hsa-miR-516b-3p hsa-miR-516b-5p hsa-miR-517-5p hsa-miR-517a-3p hsa-miR-517b-3p hsa-miR-517c-3p hsa-miR-5186 hsa-miR-5187-3p hsa-miR-5187-5p hsa-miR-5189-3p hsa-miR-5189-5p hsa-miR-518a-3p hsa-miR-518a-5p hsa-miR-518b hsa-miR-518c-3p hsa-miR-518c-5p hsa-miR-518d-3p hsa-miR-518d-5p hsa-miR-518e-3p hsa-miR-518e-5p
hsa-miR-518f-3p hsa-miR-518f-5p hsa-miR-5190 hsa-miR-5191 hsa-miR-5192 hsa-miR-5193 hsa-miR-5194 hsa-miR-5195-3p hsa-miR-5195-5p hsa-miR-5196-3p hsa-miR-5196-5p hsa-miR-5197-3p hsa-miR-5197-5p hsa-miR-519a-3p hsa-miR-519a-5p hsa-miR-519b-3p hsa-miR-519b-5p hsa-miR-519c-3p hsa-miR-519c-5p hsa-miR-519d-3p hsa-miR-519d-5p hsa-miR-519e-3p hsa-miR-519e-5p hsa-miR-520a-3p hsa-miR-520a-5p
hsa-miR-520b-3p hsa-miR-520c-3p hsa-miR-520c-5p hsa-miR-520d-3p hsa-miR-520d-5p hsa-miR-520e-3p hsa-miR-520f-3p hsa-miR-520f-5p hsa-miR-520g-3p hsa-miR-520g-5p hsa-miR-520h hsa-miR-521 hsa-miR-522-3p hsa-miR-522-5p hsa-miR-523-5p hsa-miR-524-3p hsa-miR-524-5p hsa-miR-525-3p hsa-miR-525-5p hsa-miR-526a-5p hsa-miR-526b-3p hsa-miR-526b-5p hsa-miR-527 hsa-miR-532-3p hsa-miR-532-5p
hsa-miR-539-3p hsa-miR-539-5p hsa-miR-541-3p hsa-miR-541-5p hsa-miR-542-3p hsa-miR-542-5p hsa-miR-543 hsa-miR-544a hsa-miR-544b hsa-miR-545-3p hsa-miR-545-5p hsa-miR-548a-3p hsa-miR-548a-5p hsa-miR-548aa hsa-miR-548ab hsa-miR-548ac hsa-miR-548ad-3p hsa-miR-548ad-5p hsa-miR-548ae-3p hsa-miR-548ae-5p hsa-miR-548ag hsa-miR-548ah-3p hsa-miR-548ah-5p hsa-miR-548ai hsa-miR-548aj-3p
hsa-miR-548aj-5p hsa-miR-548ak hsa-miR-548al hsa-miR-548am-3p hsa-miR-548am-5p hsa-miR-548an hsa-miR-548ao-3p hsa-miR-548ao-5p hsa-miR-548ap-3p hsa-miR-548ap-5p hsa-miR-548aq-3p hsa-miR-548aq-5p hsa-miR-548ar-3p hsa-miR-548ar-5p hsa-miR-548as-3p hsa-miR-548as-5p hsa-miR-548at-3p hsa-miR-548at-5p hsa-miR-548au-3p hsa-miR-548au-5p hsa-miR-548av-3p hsa-miR-548av-5p hsa-miR-548aw hsa-miR-548ax hsa-miR-548ay-3p
hsa-miR-548ay-5p hsa-miR-548az-3p hsa-miR-548az-5p hsa-miR-548b-3p hsa-miR-548b-5p hsa-miR-548ba hsa-miR-548bb-3p hsa-miR-548bb-5p hsa-miR-548c-3p hsa-miR-548c-5p hsa-miR-548d-3p hsa-miR-548d-5p hsa-miR-548e-3p hsa-miR-548e-5p hsa-miR-548f-3p hsa-miR-548f-5p hsa-miR-548g-3p hsa-miR-548g-5p hsa-miR-548h-3p hsa-miR-548h-5p hsa-miR-548i hsa-miR-548j-3p hsa-miR-548j-5p hsa-miR-548k hsa-miR-548l
hsa-miR-548m hsa-miR-548n hsa-miR-548o-3p hsa-miR-548o-5p hsa-miR-548p hsa-miR-548q hsa-miR-548s hsa-miR-548t-3p hsa-miR-548t-5p hsa-miR-548u hsa-miR-548v hsa-miR-548w hsa-miR-548x-3p hsa-miR-548x-5p hsa-miR-548y hsa-miR-548z hsa-miR-549a-3p hsa-miR-550a-3-5p hsa-miR-550a-3p hsa-miR-550a-5p hsa-miR-550b-2-5p hsa-miR-550b-3p hsa-miR-551b-5p hsa-miR-552-3p hsa-miR-552-5p
hsa-miR-553 hsa-miR-555 hsa-miR-556-3p hsa-miR-556-5p hsa-miR-557 hsa-miR-5571-3p hsa-miR-5571-5p hsa-miR-5572 hsa-miR-5579-3p hsa-miR-5579-5p hsa-miR-558 hsa-miR-5580-3p hsa-miR-5580-5p hsa-miR-5581-3p hsa-miR-5581-5p hsa-miR-5582-3p hsa-miR-5582-5p hsa-miR-5583-3p hsa-miR-5583-5p hsa-miR-5584-3p hsa-miR-5584-5p hsa-miR-5585-3p hsa-miR-5585-5p hsa-miR-5586-3p hsa-miR-5586-5p
hsa-miR-5587-3p hsa-miR-5587-5p hsa-miR-5588-3p hsa-miR-5588-5p hsa-miR-5589-3p hsa-miR-5589-5p hsa-miR-559 hsa-miR-5590-3p hsa-miR-5590-5p hsa-miR-5591-3p hsa-miR-5591-5p hsa-miR-561-3p hsa-miR-561-5p hsa-miR-562 hsa-miR-563 hsa-miR-564 hsa-miR-567 hsa-miR-568 hsa-miR-5680 hsa-miR-5681a hsa-miR-5681b hsa-miR-5682 hsa-miR-5683 hsa-miR-5684 hsa-miR-5685
hsa-miR-5687 hsa-miR-5688 hsa-miR-5689 hsa-miR-569 hsa-miR-5690 hsa-miR-5691 hsa-miR-5692a hsa-miR-5692b hsa-miR-5692c hsa-miR-5693 hsa-miR-5694 hsa-miR-5695 hsa-miR-5696 hsa-miR-5697 hsa-miR-5698 hsa-miR-5699-3p hsa-miR-5699-5p hsa-miR-570-3p hsa-miR-570-5p hsa-miR-5700 hsa-miR-5701 hsa-miR-5702 hsa-miR-5703 hsa-miR-5704 hsa-miR-5705
hsa-miR-5706 hsa-miR-5707 hsa-miR-571 hsa-miR-572 hsa-miR-573 hsa-miR-5739 hsa-miR-574-3p hsa-miR-574-5p hsa-miR-575 hsa-miR-576-3p hsa-miR-576-5p hsa-miR-577 hsa-miR-578 hsa-miR-5787 hsa-miR-579-3p hsa-miR-580-3p hsa-miR-580-5p hsa-miR-581 hsa-miR-582-3p hsa-miR-582-5p hsa-miR-583 hsa-miR-584-3p hsa-miR-584-5p hsa-miR-585-3p hsa-miR-585-5p
hsa-miR-586 hsa-miR-587 hsa-miR-588 hsa-miR-589-3p hsa-miR-589-5p hsa-miR-590-3p hsa-miR-590-5p hsa-miR-591 hsa-miR-592 hsa-miR-593-3p hsa-miR-593-5p hsa-miR-595 hsa-miR-596 hsa-miR-597-3p hsa-miR-597-5p hsa-miR-598-3p hsa-miR-599 hsa-miR-600 hsa-miR-601 hsa-miR-602 hsa-miR-603 hsa-miR-604 hsa-miR-605-3p hsa-miR-605-5p hsa-miR-606
hsa-miR-6069 hsa-miR-607 hsa-miR-6070 hsa-miR-6071 hsa-miR-6072 hsa-miR-6073 hsa-miR-6074 hsa-miR-6076 hsa-miR-6077 hsa-miR-6078 hsa-miR-6079 hsa-miR-608 hsa-miR-6080 hsa-miR-6081 hsa-miR-6082 hsa-miR-6083 hsa-miR-6084 hsa-miR-6085 hsa-miR-6086 hsa-miR-6088 hsa-miR-6089 hsa-miR-609 hsa-miR-6090 hsa-miR-610 hsa-miR-611
hsa-miR-612 hsa-miR-6124 hsa-miR-6125 hsa-miR-6126 hsa-miR-6127 hsa-miR-6128 hsa-miR-6129 hsa-miR-613 hsa-miR-6130 hsa-miR-6131 hsa-miR-6132 hsa-miR-6133 hsa-miR-6134 hsa-miR-614 hsa-miR-615-3p hsa-miR-615-5p hsa-miR-616-3p hsa-miR-616-5p hsa-miR-6165 hsa-miR-617 hsa-miR-618 hsa-miR-619-3p hsa-miR-619-5p hsa-miR-620 hsa-miR-621
hsa-miR-622 hsa-miR-623 hsa-miR-624-3p hsa-miR-624-5p hsa-miR-625-3p hsa-miR-625-5p hsa-miR-626 hsa-miR-627-3p hsa-miR-627-5p hsa-miR-628-3p hsa-miR-628-5p hsa-miR-629-3p hsa-miR-629-5p hsa-miR-630 hsa-miR-631 hsa-miR-632 hsa-miR-633 hsa-miR-634 hsa-miR-635 hsa-miR-636 hsa-miR-637 hsa-miR-638 hsa-miR-639 hsa-miR-640 hsa-miR-641
hsa-miR-642a-3p hsa-miR-642a-5p hsa-miR-642b-3p hsa-miR-642b-5p hsa-miR-643 hsa-miR-644a hsa-miR-645 hsa-miR-646 hsa-miR-647 hsa-miR-648 hsa-miR-649 hsa-miR-6499-3p hsa-miR-6499-5p hsa-miR-650 hsa-miR-6500-3p hsa-miR-6500-5p hsa-miR-6501-3p hsa-miR-6501-5p hsa-miR-6502-3p hsa-miR-6502-5p hsa-miR-6503-3p hsa-miR-6503-5p hsa-miR-6504-3p hsa-miR-6504-5p hsa-miR-6505-3p
hsa-miR-6505-5p hsa-miR-6506-3p hsa-miR-6506-5p hsa-miR-6507-3p hsa-miR-6507-5p hsa-miR-6508-3p hsa-miR-6508-5p hsa-miR-6509-3p hsa-miR-6509-5p hsa-miR-651-3p hsa-miR-651-5p hsa-miR-6510-3p hsa-miR-6510-5p hsa-miR-6511a-3p hsa-miR-6511a-5p hsa-miR-6511b-3p hsa-miR-6511b-5p hsa-miR-6512-3p hsa-miR-6512-5p hsa-miR-6513-3p hsa-miR-6513-5p hsa-miR-6514-3p hsa-miR-6514-5p hsa-miR-6515-3p hsa-miR-6515-5p
hsa-miR-6516-3p hsa-miR-6516-5p hsa-miR-652-3p hsa-miR-652-5p hsa-miR-653-3p hsa-miR-653-5p hsa-miR-654-3p hsa-miR-654-5p hsa-miR-655-3p hsa-miR-655-5p hsa-miR-656-3p hsa-miR-656-5p hsa-miR-657 hsa-miR-658 hsa-miR-659-3p hsa-miR-660-3p hsa-miR-660-5p hsa-miR-661 hsa-miR-662 hsa-miR-663a hsa-miR-663b hsa-miR-664a-3p hsa-miR-664a-5p hsa-miR-664b-3p hsa-miR-664b-5p
hsa-miR-665 hsa-miR-668-5p hsa-miR-670-3p hsa-miR-670-5p hsa-miR-671-5p hsa-miR-6715a-3p hsa-miR-6715b-3p hsa-miR-6715b-5p hsa-miR-6716-5p hsa-miR-6717-5p hsa-miR-6718-5p hsa-miR-6719-3p hsa-miR-6720-3p hsa-miR-6720-5p hsa-miR-6721-5p hsa-miR-6722-3p hsa-miR-6722-5p hsa-miR-6724-5p hsa-miR-6726-3p hsa-miR-6726-5p hsa-miR-6727-3p hsa-miR-6727-5p hsa-miR-6728-3p hsa-miR-6728-5p hsa-miR-6729-3p
hsa-miR-6729-5p hsa-miR-6730-3p hsa-miR-6730-5p hsa-miR-6731-3p hsa-miR-6731-5p hsa-miR-6732-3p hsa-miR-6732-5p hsa-miR-6733-3p hsa-miR-6733-5p hsa-miR-6734-3p hsa-miR-6734-5p hsa-miR-6735-3p hsa-miR-6735-5p hsa-miR-6736-3p hsa-miR-6736-5p hsa-miR-6737-3p hsa-miR-6737-5p hsa-miR-6738-3p hsa-miR-6738-5p hsa-miR-6739-3p hsa-miR-6739-5p hsa-miR-6740-3p hsa-miR-6740-5p hsa-miR-6741-3p hsa-miR-6741-5p
hsa-miR-6742-3p hsa-miR-6742-5p hsa-miR-6743-3p hsa-miR-6743-5p hsa-miR-6744-3p hsa-miR-6744-5p hsa-miR-6745 hsa-miR-6746-5p hsa-miR-6747-3p hsa-miR-6747-5p hsa-miR-6748-3p hsa-miR-6748-5p hsa-miR-6749-3p hsa-miR-6749-5p hsa-miR-675-3p hsa-miR-675-5p hsa-miR-6750-3p hsa-miR-6750-5p hsa-miR-6751-3p hsa-miR-6751-5p hsa-miR-6752-3p hsa-miR-6752-5p hsa-miR-6753-3p hsa-miR-6753-5p hsa-miR-6754-3p
hsa-miR-6754-5p hsa-miR-6755-3p hsa-miR-6755-5p hsa-miR-6756-3p hsa-miR-6756-5p hsa-miR-6757-3p hsa-miR-6757-5p hsa-miR-6758-3p hsa-miR-6758-5p hsa-miR-6759-3p hsa-miR-6759-5p hsa-miR-676-3p hsa-miR-676-5p hsa-miR-6760-3p hsa-miR-6760-5p hsa-miR-6761-3p hsa-miR-6761-5p hsa-miR-6762-3p hsa-miR-6762-5p hsa-miR-6763-3p hsa-miR-6763-5p hsa-miR-6764-3p hsa-miR-6764-5p hsa-miR-6765-3p hsa-miR-6765-5p
hsa-miR-6766-3p hsa-miR-6766-5p hsa-miR-6767-3p hsa-miR-6768-3p hsa-miR-6768-5p hsa-miR-6769a-3p hsa-miR-6769a-5p hsa-miR-6769b-3p hsa-miR-6769b-5p hsa-miR-6770-3p hsa-miR-6770-5p hsa-miR-6771-3p hsa-miR-6771-5p hsa-miR-6772-3p hsa-miR-6772-5p hsa-miR-6773-3p hsa-miR-6773-5p hsa-miR-6774-5p hsa-miR-6775-3p hsa-miR-6775-5p hsa-miR-6776-3p hsa-miR-6776-5p hsa-miR-6777-3p hsa-miR-6777-5p hsa-miR-6778-3p
hsa-miR-6778-5p hsa-miR-6779-3p hsa-miR-6779-5p hsa-miR-6780a-3p hsa-miR-6780a-5p hsa-miR-6780b-3p hsa-miR-6780b-5p hsa-miR-6781-3p hsa-miR-6781-5p hsa-miR-6782-3p hsa-miR-6782-5p hsa-miR-6783-3p hsa-miR-6783-5p hsa-miR-6784-3p hsa-miR-6784-5p hsa-miR-6785-3p hsa-miR-6785-5p hsa-miR-6786-3p hsa-miR-6786-5p hsa-miR-6787-3p hsa-miR-6787-5p hsa-miR-6788-3p hsa-miR-6788-5p hsa-miR-6789-3p hsa-miR-6789-5p
hsa-miR-6790-3p hsa-miR-6790-5p hsa-miR-6791-3p hsa-miR-6791-5p hsa-miR-6792-3p hsa-miR-6792-5p hsa-miR-6793-3p hsa-miR-6793-5p hsa-miR-6794-3p hsa-miR-6794-5p hsa-miR-6795-3p hsa-miR-6795-5p hsa-miR-6796-3p hsa-miR-6796-5p hsa-miR-6797-3p hsa-miR-6797-5p hsa-miR-6798-3p hsa-miR-6798-5p hsa-miR-6799-3p hsa-miR-6799-5p hsa-miR-6800-3p hsa-miR-6800-5p hsa-miR-6801-3p hsa-miR-6801-5p hsa-miR-6802-3p
hsa-miR-6802-5p hsa-miR-6803-3p hsa-miR-6803-5p hsa-miR-6804-3p hsa-miR-6804-5p hsa-miR-6805-3p hsa-miR-6805-5p hsa-miR-6806-3p hsa-miR-6806-5p hsa-miR-6807-3p hsa-miR-6807-5p hsa-miR-6808-3p hsa-miR-6808-5p hsa-miR-6809-3p hsa-miR-6809-5p hsa-miR-6810-3p hsa-miR-6810-5p hsa-miR-6811-3p hsa-miR-6811-5p hsa-miR-6812-3p hsa-miR-6812-5p hsa-miR-6813-3p hsa-miR-6813-5p hsa-miR-6814-3p hsa-miR-6814-5p
hsa-miR-6815-3p hsa-miR-6815-5p hsa-miR-6816-3p hsa-miR-6816-5p hsa-miR-6817-3p hsa-miR-6817-5p hsa-miR-6818-3p hsa-miR-6818-5p hsa-miR-6819-3p hsa-miR-6819-5p hsa-miR-6820-3p hsa-miR-6820-5p hsa-miR-6821-3p hsa-miR-6821-5p hsa-miR-6822-3p hsa-miR-6822-5p hsa-miR-6823-3p hsa-miR-6823-5p hsa-miR-6824-3p hsa-miR-6824-5p hsa-miR-6825-3p hsa-miR-6825-5p hsa-miR-6826-3p hsa-miR-6826-5p hsa-miR-6827-3p
hsa-miR-6827-5p hsa-miR-6828-3p hsa-miR-6828-5p hsa-miR-6829-3p hsa-miR-6829-5p hsa-miR-6830-3p hsa-miR-6830-5p hsa-miR-6831-3p hsa-miR-6831-5p hsa-miR-6832-3p hsa-miR-6832-5p hsa-miR-6833-3p hsa-miR-6833-5p hsa-miR-6834-3p hsa-miR-6834-5p hsa-miR-6835-3p hsa-miR-6835-5p hsa-miR-6836-3p hsa-miR-6836-5p hsa-miR-6837-3p hsa-miR-6837-5p hsa-miR-6838-3p hsa-miR-6838-5p hsa-miR-6839-3p hsa-miR-6839-5p
hsa-miR-6840-3p hsa-miR-6840-5p hsa-miR-6841-3p hsa-miR-6841-5p hsa-miR-6842-3p hsa-miR-6842-5p hsa-miR-6843-3p hsa-miR-6844 hsa-miR-6845-3p hsa-miR-6845-5p hsa-miR-6846-3p hsa-miR-6846-5p hsa-miR-6847-3p hsa-miR-6847-5p hsa-miR-6848-3p hsa-miR-6848-5p hsa-miR-6849-3p hsa-miR-6849-5p hsa-miR-6850-3p hsa-miR-6850-5p hsa-miR-6851-3p hsa-miR-6851-5p hsa-miR-6852-3p hsa-miR-6852-5p hsa-miR-6853-3p
hsa-miR-6853-5p hsa-miR-6854-3p hsa-miR-6854-5p hsa-miR-6855-3p hsa-miR-6855-5p hsa-miR-6856-3p hsa-miR-6856-5p hsa-miR-6857-3p hsa-miR-6857-5p hsa-miR-6858-3p hsa-miR-6858-5p hsa-miR-6859-3p hsa-miR-6859-5p hsa-miR-6860 hsa-miR-6861-3p hsa-miR-6861-5p hsa-miR-6862-3p hsa-miR-6862-5p hsa-miR-6863 hsa-miR-6864-3p hsa-miR-6864-5p hsa-miR-6865-3p hsa-miR-6865-5p hsa-miR-6866-3p hsa-miR-6866-5p
hsa-miR-6867-3p hsa-miR-6867-5p hsa-miR-6868-3p hsa-miR-6868-5p hsa-miR-6869-3p hsa-miR-6869-5p hsa-miR-6870-3p hsa-miR-6870-5p hsa-miR-6871-3p hsa-miR-6871-5p hsa-miR-6872-3p hsa-miR-6872-5p hsa-miR-6873-3p hsa-miR-6873-5p hsa-miR-6874-3p hsa-miR-6874-5p hsa-miR-6875-3p hsa-miR-6875-5p hsa-miR-6876-3p hsa-miR-6876-5p hsa-miR-6877-3p hsa-miR-6877-5p hsa-miR-6878-3p hsa-miR-6878-5p hsa-miR-6879-3p
hsa-miR-6879-5p hsa-miR-6880-3p hsa-miR-6880-5p hsa-miR-6881-3p hsa-miR-6881-5p hsa-miR-6882-3p hsa-miR-6882-5p hsa-miR-6883-3p hsa-miR-6883-5p hsa-miR-6884-3p hsa-miR-6884-5p hsa-miR-6885-3p hsa-miR-6885-5p hsa-miR-6886-3p hsa-miR-6886-5p hsa-miR-6887-3p hsa-miR-6887-5p hsa-miR-6888-3p hsa-miR-6888-5p hsa-miR-6889-3p hsa-miR-6889-5p hsa-miR-6890-3p hsa-miR-6890-5p hsa-miR-6891-3p hsa-miR-6891-5p
hsa-miR-6892-3p hsa-miR-6892-5p hsa-miR-6893-3p hsa-miR-6893-5p hsa-miR-6894-3p hsa-miR-6894-5p hsa-miR-6895-3p hsa-miR-6895-5p hsa-miR-7-1-3p hsa-miR-7-2-3p hsa-miR-7-5p hsa-miR-708-5p hsa-miR-7106-3p hsa-miR-7106-5p hsa-miR-7107-3p hsa-miR-7107-5p hsa-miR-7108-3p hsa-miR-7108-5p hsa-miR-7109-3p hsa-miR-7109-5p hsa-miR-711 hsa-miR-7110-3p hsa-miR-7110-5p hsa-miR-7111-3p hsa-miR-7111-5p
hsa-miR-7112-3p hsa-miR-7112-5p hsa-miR-7113-3p hsa-miR-7113-5p hsa-miR-7114-3p hsa-miR-7114-5p hsa-miR-7150 hsa-miR-7151-3p hsa-miR-7151-5p hsa-miR-7152-3p hsa-miR-7152-5p hsa-miR-7153-3p hsa-miR-7153-5p hsa-miR-7154-3p hsa-miR-7154-5p hsa-miR-7155-3p hsa-miR-7155-5p hsa-miR-7156-3p hsa-miR-7156-5p hsa-miR-7157-3p hsa-miR-7157-5p hsa-miR-7158-3p hsa-miR-7158-5p hsa-miR-7159-3p hsa-miR-7159-5p
hsa-miR-7160-3p hsa-miR-7160-5p hsa-miR-7161-3p hsa-miR-7161-5p hsa-miR-7162-3p hsa-miR-7162-5p hsa-miR-718 hsa-miR-744-3p hsa-miR-744-5p hsa-miR-7515 hsa-miR-758-3p hsa-miR-758-5p hsa-miR-759 hsa-miR-760 hsa-miR-761 hsa-miR-762 hsa-miR-764 hsa-miR-765 hsa-miR-766-3p hsa-miR-766-5p hsa-miR-767-3p hsa-miR-767-5p hsa-miR-769-3p hsa-miR-769-5p hsa-miR-770-5p
hsa-miR-7702 hsa-miR-7703 hsa-miR-7704 hsa-miR-7705 hsa-miR-7843-3p hsa-miR-7843-5p hsa-miR-7844-5p hsa-miR-7845-5p hsa-miR-7846-3p hsa-miR-7847-3p hsa-miR-7848-3p hsa-miR-7849-3p hsa-miR-7850-5p hsa-miR-7851-3p hsa-miR-7852-3p hsa-miR-7853-5p hsa-miR-7854-3p hsa-miR-7855-5p hsa-miR-7856-5p hsa-miR-7973 hsa-miR-7974 hsa-miR-7975 hsa-miR-7976 hsa-miR-7977 hsa-miR-7978
hsa-miR-802 hsa-miR-8052 hsa-miR-8054 hsa-miR-8055 hsa-miR-8056 hsa-miR-8057 hsa-miR-8058 hsa-miR-8059 hsa-miR-8060 hsa-miR-8061 hsa-miR-8062 hsa-miR-8063 hsa-miR-8064 hsa-miR-8065 hsa-miR-8066 hsa-miR-8067 hsa-miR-8068 hsa-miR-8069 hsa-miR-8070 hsa-miR-8071 hsa-miR-8072 hsa-miR-8073 hsa-miR-8074 hsa-miR-8075 hsa-miR-8076
hsa-miR-8077 hsa-miR-8078 hsa-miR-8079 hsa-miR-8080 hsa-miR-8081 hsa-miR-8082 hsa-miR-8083 hsa-miR-8084 hsa-miR-8085 hsa-miR-8086 hsa-miR-8087 hsa-miR-8088 hsa-miR-8089 hsa-miR-8485 hsa-miR-873-3p hsa-miR-873-5p hsa-miR-874-3p hsa-miR-874-5p hsa-miR-875-3p hsa-miR-875-5p hsa-miR-876-3p hsa-miR-876-5p hsa-miR-877-3p hsa-miR-877-5p hsa-miR-885-3p
hsa-miR-885-5p hsa-miR-887-5p hsa-miR-888-3p hsa-miR-888-5p hsa-miR-889-3p hsa-miR-889-5p hsa-miR-890 hsa-miR-891a-3p hsa-miR-891a-5p hsa-miR-891b hsa-miR-892a hsa-miR-892b hsa-miR-892c-3p hsa-miR-892c-5p hsa-miR-9-3p hsa-miR-9-5p hsa-miR-920 hsa-miR-921 hsa-miR-922 hsa-miR-924 hsa-miR-92a-1-5p hsa-miR-92a-2-5p hsa-miR-92a-3p hsa-miR-92b-3p hsa-miR-92b-5p
hsa-miR-93-3p hsa-miR-93-5p hsa-miR-933 hsa-miR-934 hsa-miR-935 hsa-miR-936 hsa-miR-937-3p hsa-miR-937-5p hsa-miR-938 hsa-miR-939-3p hsa-miR-939-5p hsa-miR-940 hsa-miR-941 hsa-miR-942-3p hsa-miR-942-5p hsa-miR-943 hsa-miR-944 hsa-miR-95-3p hsa-miR-95-5p hsa-miR-9500 hsa-miR-96-3p hsa-miR-96-5p hsa-miR-98-3p hsa-miR-98-5p hsa-miR-99a-3p
hsa-miR-99a-5p hsa-miR-99b-3p hsa-miR-99b-5p
